Organism: Mus musculus
Source: miEAA, GO Annotations indirect mature

microRNAs (23):
mmu-let-7b-5p, mmu-miR-136-5p, mmu-miR-149-5p, mmu-miR-181a-5p, mmu-miR-223-3p, mmu-miR-24-3p, mmu-miR-26a-5p, mmu-miR-301b-3p, mmu-miR-30e-5p, mmu-miR-324-3p, mmu-miR-340-5p, mmu-miR-425-5p, mmu-miR-466d-5p, mmu-miR-466i-5p, mmu-miR-466k, mmu-miR-466l-5p, mmu-miR-466n-5p, mmu-miR-574-5p, mmu-miR-592-5p, mmu-miR-669n, mmu-miR-758-3p, mmu-miR-7b-5p, mmu-miR-9-5p

microRNA set: AMPA glutamate receptor activity (GO:0004971)
